Hypothalamus
Mus musculus, Enrichr library Allen Brain Atlas

Set type: genes expressed above or below the brain average in a brain structure
Resource: http://www.brain-map.org/

Up-regulated or higher (301):
Aadac, Accs, Acp2, Adamts1, Adcyap1, Adgrg1, Agrp, Ahsg, Aimp2, Akr1b10, Alppl2, Amacr, Anapc4, Anxa13, Ap4m1, Hap1, Apln, Appbp2, Aqp2, Ar, Arg1, Arhgap36, Arhgap6, Arl10, Arl6,
Art4, Asb4, Ascl1, Aspn, Atoh1, Atp13a4, Avil, Avp, Baiap3, Bcl2l10, Blcap, Brd3, Bsx, C12ORF10, C16ORF52, C19ORF47, C6ORF211, C8ORF37, Calcr, Camsap1, Cartpt, Cbx5, Ccdc180, Ccdc78, Ccdc7a,
Ccn4, Ccnb1, Cct6b, Cd200, Cd86, Cd8b1, Cd99l2, Cdhr2, Cdk20, Cdkn2c, Chrm5, Clcc1, Cln3, Cnn2, Colec11, Coq8b, Cpa1, Crabp1, Ctss, Ctxn2, Cul7, Cwc15, Cxcl13, Cyp26a1, Dapk2,
Dcxr, Ddx39a, Ddx39b, Dera, Dlk1, Dlx1, Dnase2a, Donson, Dpm3, Dync2h1, E2f2, Eaf2, Ece2, Ecel1, Efna5, Eif3m, Eno4, Epm2aip1, Eps8l1, Epx, Erp29, Esr1, Esyt3, Etaa1, F3,
Fam53a, Fbxo10, Fezf1, Fhl1, Foxb1, Foxl1, Frg1, Frmpd2, Fxyd6, Fzd5, Gabrg1, Gabrq, Gal, Galnt5, Galr1, Get1, Ghrhr, Gjd4, Glra3, Gnai2, Golga5, Gpc3, Gpc4, Gpld1, Gpr101,
Gpr35, Gpx3, Gpx6, Grb10, Gsta3, Gtf2h2, Gtf3c5, Ngb, Hand1, Haus4, Hcrt, Hdc, Hemgn, Hook3, Hoxb8, Hoxd10, Hsd3b7, Hyal1, Ifit1bl2, Il13ra1, Il17f, Il27ra, Il4, Il4ra, Ildr1,
Insl5, Isl1, Itgb6, Itih3, Kmt5c, Kprp, Krt8, Lair1, Lgals2, Lox, Lrrc40, Lrrc42, Ly96, Magel2, Masp2, Mef2a, Mesd, Mettl22, Mlc1, Mgat1, Mogat2, Mpo, Mpzl2, Mrgprx2, Mtmr10,
Mttp, Mycbpap, Myl12b, NAT6, Ndn, Nenf, Nipal4, Nipsnap3a, Nlrx1, Nnat, Nol3, Nr2f6, Nr5a1, Nts, Nup155, Nupr1, Odad4, Oprd1, Otp, Oxnad1, Oxt, Pafah2, Pak3, Parp8, Pbx1,
Pcdhb3, Pcsk1, Pcsk1n, Pdik1l, Peg10, Peli1, Pgr, Pitx2, Pkd1l1, Pkp3, Plagl1, Plscr1, Pmch, Podxl2, Poldip3, Pomc, Ppm1m, Prmt2, Prpsap1, Prr5, Pts, Rabl2, Rbbp6, Rbmx2, Rcn1,
Rftn1, Rhbdd2, Ripk3, Rnf138, Rnf139, Rnpc3, Rpl3l, Rps12, Rps21, Rxfp3, S100pbp, Scara5, Scg2, Sdc2, Sdc4, Sectm1b, Sell, Sema4g, SERPINA1, Sft2d2, Sigirr, Slc12a4, Slc17a2, Slc25a32, Slc5a11,
Slc5a12, Slc6a11, Slc6a3, Smpd2, Spink1, Spint2, Sptlc3, Ssbp4, Stard3nl, Stat5b, Syce1, Sytl4, Tac2, Tacr3, Tapbpl, Tfap2e, Tfcp2, Thsd1, Tiprl, Tmbim6, Tmed4, Tmem106c, Tmem176a, Tmem176b, Tmem183a,
Tmem190, Tmprss11d, Tnfrsf11b, Tnrc6a, Trh, Trp53rkb, Tspan10, Txndc5, Tyrp1, Ucn3, Ufsp1, Ung, Use1, Usp11, Vat1, Vat1l, Vma22, Vmo1, Vps11, Wdr6, Wee2, Wfdc5, Zbtb5, Zcchc12, Zdbf2,
Zscan10

Down-regulated or lower (300):
Parp1, ZNF180, Scn8a, Blnk, Rabep1, Mon1a, Ksr1, Pitrm1, Mrpl34, Pacsin3, Arl6ip4, Cd72, Prrt3, Kyat3, Wdr89, Mecr, Eml1, Ahdc1, Hccs, Abcg1, Pcgf3, E2f8, Gabpa, Rasa2, Zfp367,
Uimc1, Cpd, Dixdc1, Exoc8, Kmt5a, Agap3, Coil, Chmp2b, Tlk1, Impa1, Gapt, Rigi, Mrpl3, Farsa, Gmppb, Nudt16l1, Taf1b, Trp53inp2, Lrrfip1, Fbxw7, Smad1, Rc3h1, Eif2ak1, Sin3a, Trim37,
Smchd1, Rwdd1, Eef1akmt1, Pcdha7, Rcor1, Lrrtm3, KIAA1377, Zswim7, Cacnb4, Elac2, Rhot1, Eif1ax, Gspt1, Gfod1, Clec4f, Mgat3, Acbd5, Bace1, Fbxo27, Cbx8, Suds3, Adprhl1, Ccdc88a, Top2b, Twist1,
Cdk5rap2, Rims1, Ccdc126, Ncbp2, Ralgps1, Camta2, Ddx10, Iffo1, Kpna4, Atg12, Golph3, Dnajb14, Kcnq2, Rpa1, Pgbd1, Pgs1, Ndufs1, Acvr1, Wwp1, Dffb, Prpf39, Patj, Napg, Slc9d1, Scrn3,
Med12, Rnf166, Brsk2, Micall1, Sh3pxd2a, C1ORF216, Mapk13, Hs6st1, Chm, Egr2, Ints5, C6ORF106, Nploc4, Sgpl1, Dpep3, Pdhx, Smad4, Zfp212, Septin2, Cog6, Zfp146, Cklf, Paip1, Pcdhb8, Lemd3,
Ptrh1, Gpt2, Epc1, Pde12, Kpna1, Atp13a1, Fpgt, Tdp2, Rbks, Prcp, Ptk7, Nup85, Trim23, Dhx37, C1ORF27, Foxk2, C3ORF17, Fhip2b, Vax2, Ift88, Rnf20, Timm10, Pygo2, Paqr9, Arl8b,
Cbx6, Abhd6, Inpp5e, Sfxn4, Kcnab1, Qtman, Kif27, Mark1, Dstyk, Rb1cc1, Pdcl, Cdc42bpb, Ints2, Brf1, Syt12, Micu1, Wdfy2, Noct, Selenoi, Rxylt1, Slc25a40, Rnf217, Cstf1, Dhh, Tbx20,
Ube2d1, Rlf, Hectd1, Ap1ar, C11ORF87, Cibar1, Ralgapa1, Nr1h2, Katnb1, Fbxo7, Tpcn1, Cxxc5, AKR1C3, C7ORF26, C9ORF3, Tbc1d9, Nphp4, Erf, Cdc5l, Dpp8, Slco1c1, Med24, Trak1, ZNF585A, Ncbp1,
Zfp382, Psmd9, Npat, Mapkapk2, Cbl, Ebag9, Rnf4, Mob4, Traf2, Kcng1, Glcci1, Muc5b, Bdp1, Zc3h7b, Mrtfa, Preb, Hexa, Adgrl1, Pcdhac2, Pgbd5, Arl4d, Lrp12, Psme4, Glt1d1, ZNF292,
Mapk8, Msl2, Wars1, Fbxo42, Tmem216, Psmb2, Bin3, Rab3ip, Intu, Atg16l1, Slc12a6, Wscd2, Sgf29, Zbtb7a, Grb14, Dgke, Vps25, Snx17, Pih1d1, Tmem74, Zmat3, Notch1, Asap1, Cpeb1, Nsmce2,
Ehd3, Apbb2, Cc2d1b, Krt75, Bud13, Gpcpd1, Rhoa, Hsd17b7, Ppargc1b, Hif1an, Ankrd12, Fntb, Sh3gl1, Dhrs3, Polg, Krt77, St3gal6, Dmxl1, Mix23, Rab10, Kpna2, Ugt1a6a, Cep295, Ankrd33b, Larp4,
Cul9, Serf2, Mllt6, Cblb, Gtf2h5, Kdm5c, Ccdc66, Evi5, Dbt, Tomm22, Msh3, Polr1c, Ppm1k, Cds1, Pcnx2, Ppp2r2a, Gucy1a2, St8sia5, BOD1L1, Vps13a, Fam131b, Ptpre, Hoxa9, Ing3, Polh
